regulation of mRNA stability (GO:0043488)
Drosophila melanogaster, FlyEnrichr library GO Biological Process GeneRIF

Set type: genes linked to the term through PubMed papers that mention both

Genes (11):
AGO2, arm, aub, brat, Iswi, lbe, nanos, pum, vg, wg, wisp
